# large ribosomal subunit

Organism: Homo sapiens
Source: Harmonizome dataset COMPARTMENTS Text-mining Protein Localization Evidence Scores
Set type: cellular component
Association: protein-cellular component associations from automated text-mining of biomedical literature
Measurement: association by text-mining

The larger of the two subunits of a ribosome. Two sites on the ribosomal large subunit are involved in translation, namely the aminoacyl site (A site) and peptidyl site (P site). (Gene Ontology, GO_0015934)

Genes (234):
NMD3, RPL24, EIF6, LAS1L, RPL7, EEF2, RPL39, RPL11, NSUN4, SBDS, RPL4, RPL10, MRPL13, MDN1, TEX10, RPLP0, EIF5, WDR18, RPL29, EIF5B, RPL5, RSL24D1, RPL18A, NSA2, MALSU1,
BOP1, EBNA1BP2, RPL39L, RPL36A, RPL9, MRM2, RPL10A, RPL13A, RPL3, CHAF1B, ZNF185, RPL10AP3, RPL22, RPL31, RPL23, RPL35A, SENP3, MRPL48, FXR1, RPL27, RPL14, FXR2, MRPS2, RPL7A, SPATS2L,
RNMT, EEF1A1, LTO1, SKIC2, NXT1, ISG20L2, EIF4H, DUOXA2, EIF4B, XPO1, RPL15, UBA52, FAM20C, PELP1, DDX47, RIOK3, PES1, EIF3G, LSG1, RPL27A, MRPS11, NXF1, SLC7A10, MTG1, MRM3,
ETF1, EIF3H, RPS24, GTPBP4, GNAI1, SECISBP2, SURF2, MRM1, EIF5A, EIF4G1, RPL35, RPL38, MRPS16, GNL2, MTERF1, RPL19, DDX19B, DNAJB4, ABCE1, RPS13, RPL37A, RPS19, PTGDR, RGMB, RPS18P12,
TST, RPS18, EIF2S1, RPL12, SPATA21, DNAJC3, RPS17, DEFA1B, SNRNP27, WDR12, SEC61A1, XCL1, UTP20, RPL36AL, RCL1, DEFA1, UNC45A, PXK, GFRA2, RPS5, RPL13, UTP18, IGHMBP2, GNL3, RPL23A,
NOL9, NDC1, MRPS22, LGTN, RNASEH2A, FMR1, POLR2A, EIF4E, RPL8, RPL7P32, GNL3L, C11orf58, EIF1AY, MGAM, LTV1, RPL36, RPL37, DDX17, TIA1, RARS2, EIF1AX, EPRS1, RPL32, RIDA, OXA1L,
LSM2, RPS6, DDX21, MRPL16, DDX56, APBA1, PIN1, RIOK2, NOP2, CBS, SNRNP200, MRPL12, RPS20, YME1L1, CLCN6, NAT10, PRMT3, RPL34, EME1, RPL6, NUTF2, KRIT1, SYNCRIP, FTSJ1, TNFRSF25,
RPL26, SUPT20H, UBA2, CSNK2B, RPL21, NOB1, SELENOS, RPN2, SLC27A4, EXOSC4, TRIM25, IFNG, SLC2A5, EIF2AK1, TP53, LSR, DHX15, PABPC1, AQP9, PCCA, ACTB, SLC38A2, MYCL, RHOA, CSN1S1,
ACTG1, RPS15, FBLL1, DDX5, UNC93B1, SLC9A6, DNAH8, ARHGAP21, SEL1L, PI3, PHEX, NT5C2, NR3C2, YARS1, SCAI, SRPRA, SLC16A1, HSP90AA1, DDX6, EFS, RPS12, RPS2, NLE1, SDHA, HMBS,
CP, SLC25A20, HNMT, FBN2, AGO1, LOX, MPIG6B, CD3D, SUMO1
